Organism: Homo sapiens
Source: miEAA, miRTarBase mature

microRNAs (2):
hsa-miR-124-3p, hsa-miR-149-5p

microRNA set: MICAL1
